EBF2 (EBF transcription factor 2)
Homo sapiens, ChEA3 tissue library, innate immunity

Content: genes co-expressed with the factor in samples of this tissue

Co-expressed genes (300):
DCX, EBF3, CHL1, CACNA2D1, RUNX1T1, MAP6, ROBO2, RBFOX2, NRXN1, ZIC1, SOX11, ST8SIA2, PPFIA2, RAB3C, DPYSL3, NREP, DLG2, FNBP1L, NMNAT2, MAP2, GNG2, PAK3, RGMB, ADGRB3, CTNND2,
SEMA6A, CASK, TMEM178B, NCAN, NOVA1, RBFOX1, SCN3B, SLC17A6, GRIA4, ELAVL2, MAPK10, SERTAD4, SOBP, CNTN1, KIAA0408, ADCY1, CSRNP3, ANK2, SIX2, POU3F2, KIAA1549L, KIF5C, POU4F1, NEUROD6, CD24,
SYT13, NAP1L3, REEP1, TFAP2B, TMEM35A, GRIA1, GRIA2, TUB, SNAP91, ASXL3, NOL4, NSG2, KIF3A, TUBB2B, CRMP1, TMEFF1, CXADR, PNMA2, PKIA, IRX2, DPP10, MAGI1, AUTS2, PTPRD, PAK5,
PFN2, GPM6B, TCAF1, GRIA3, KIF21A, GPM6A, ABI2, RP3-403A15.5, MORN4, KCNQ2, KIAA1549, NEO1, EN1, KIF5A, PRR36, SEPTIN3, ROBO1, DACH1, THSD7A, MN1, STOX2, MYT1L, DCLK2, SLC35F1, POU3F4,
NUDT11, MTURN, EFNB3, RCOR2, LMX1B, KIF26B, POU3F3, DPYSL5, SCD5, LRATD1, RFX4, FAM171A1, FGF11, RAB6B, DDAH1, NPAS3, USP22, PEG3, ELAVL4, MAGI3, CDH2, SCN3A, KIF3C, ZNF536, ARHGAP21,
AGAP1, TTC3, NDRG4, NFIA, B3GALNT1, RP11-382A20.3, SCHIP1, FEZ1, VANGL2, ZIC4, NAPB, PIP4K2B, CASTOR3P, CPLX2, KLHDC8A, PCDH10, GRIN2B, CACHD1, CLVS2, MCF2L, PGAP4, RGS8, ADGRL3, GNAO1, NLGN3,
ADCYAP1, SV2A, NBEA, PEG10, NTM, DIRAS3, INA, PLPPR4, GPR161, MAPT, SCN2A, WNK3, FIBIN, SNCAIP, SOX9, NHLH2, HSDL1, NFIB, SYT1, ARFGEF3, TRIM2, NRG3, PCDHGB6, STMN2, PHYHIPL,
FHOD3, LMTK3, MAP9, CTNNA2, GOLGA2P10, HTATSF1, CADPS, CDK5R1, NYAP1, TRIM67, APLP1, PSD2, DZIP1, UBE2QL1, MEGF10, PIK3R3, UNC5D, SOX1, SBK1, SYT11, NOVA2, FLRT3, MYH10, NUDT3, CBX1,
CCDC184, ST6GAL2, ATCAY, PPP2R2B, CASD1, CNTN4, JPH4, ADCYAP1R1, PPP1R9A, WNT3, NCAM2, TENM2, SOX4, BSN, BNIP3, ATP1A3, ZNF711, DCLK1, MEX3A, NEUROG2, PGAP1, TMOD2, FAT3, SHC3, ZIC2,
RCN2, NLGN4X, ZIC3, PNMA8A, KLC1, PAM, MBOAT2, SLAIN1, RAB9B, SYT4, PTPRN2, CRB2, DLG5, GPRASP1, CNTN2, ARK2C, DNER, ADGRL2, ABAT, AKAP6, SHROOM2, DIRAS1, TMTC4, JAM2, PCDHGB7,
CALB2, PAX3, NRXN2, MYEF2, PHF21B, TMEFF2, CLIP3, TMEM132C, NADK2, PTN, TSPAN5, ST8SIA1, FAM171B, BCL11B, SEZ6L, PCDHB2, WNT7A, LRRN1, ENO2, LRRC4C, SCAMP1, FRRS1L, SLC16A14, MPP2, ELFN2,
ZNF608, PJA1, IL17RD, CRISPLD1, WNK2, ZNF532, MAP1B, ARHGAP35, DLG3, CHD5, GPC2, FSTL5, IGSF3, PLPPR5, TAGLN3, LRRC7, DPYSL4, SALL2, SRGAP3, NOS1AP, SDK1, IGDCC4, MDGA1, SPTBN1, PDZRN3
